Organism: Rattus norvegicus
Source: Gene Ontology annotations
Aspect: biological process
Evidence codes: IBA biological aspect of ancestor

Genes annotated directly (1):
- Exosc10 (exosome component 10): involved in, IBA

GO term: nuclear polyadenylation-dependent antisense transcript catabolic process
The chemical reactions and pathways occurring in the nucleus and resulting in the breakdown of an antisense transcript, initiated by the enzymatic addition of a sequence of adenylyl residues (polyadenylation) at the 3' end the target antisense transcript.
Identifier: GO:0071040
Parent terms: is a antisense RNA transcript catabolic process
